Organism: Drosophila melanogaster
Source: TFLink, small- and large-scale evidence

Targets (6):
CG8132, CG9743, Chro, RpL34b, sp3, Ssl1

Transcription factor: Dmel\CG10565 (uncharacterized protein)
